Gene list: organ formation
Species: Homo sapiens
Database: Harmonizome dataset GO Biological Process Annotations 2015
Description: The process pertaining to the initial formation of an organ from unspecified parts. The process begins with the specific processes that contribute to the appearance of the discrete structure, such as inductive events, and ends when the structural rudiment of the organ is recognizable, such as a condensation of mesenchymal cells into the organ rudiment. Organs are a natural part or structure in an animal or a plant, capable of performing some special action (termed its function), which is essential to the life or well-being of the whole. The heart and lungs are organs of animals, and the petal and leaf are organs of plants. In animals the organs are generally made up of several tissues, one of which usually predominates, and determines the principal function of the organ. (Gene Ontology, GO_0048645)
Link: http://amigo.geneontology.org/amigo/term/GO:0048645
Set type: biological process

Genes (17):
NOG, TP63, HHEX, SOX17, BMP4, GLI2, TGFBR2, HOXA3, CTNNB1, NKX3-2, TLX1, FGF10, SHH, GATA6, BMPR1A, RDH10, IFT88
